GAD Gene-Disease Associations
Organism: Homo sapiens
Source: Harmonizome
Gene-disease associations curated from genetic association studies

## henoch-schoenlein purpura; hypersensitivity vasculitis; purpura, schoenlein-henoch; vasculitis, hypersensitivity
disease cluster belonging to disease group unknown (Genetic Association Database)
Genes: HLA-DRB1

## brain ischemia; coronary artery disease
disease cluster belonging to disease group cardiovascular (Genetic Association Database)
Genes: ABCG8

## alcoholism; liver disease, alcoholic
disease cluster belonging to disease group chemdependency (Genetic Association Database)
Genes: CCK, CCKAR, CCKBR

## hormone concentrations in postmenopausal women
disease cluster belonging to disease group metabolic (Genetic Association Database)
Genes: COMT

## glaucoma, primary congenital
disease cluster belonging to disease group vision (Genetic Association Database)
Genes: CYP1B1

## multiple system atophy
disease cluster belonging to disease group other (Genetic Association Database)
Genes: FMR1

## tumor progression of bcr/abl negative chronic myeloproliferative disorders
disease cluster belonging to disease group cancer (Genetic Association Database)
Genes: TP53

## celiac disease; diabetes mellitus, type 1; thyroiditis, autoimmune
disease cluster belonging to disease group immune (Genetic Association Database)
Genes: IL6

## insulin-like growth factors
disease cluster belonging to disease group unknown (Genetic Association Database)
Genes: IGF1, IGFBP3

## glaucoma, open-angle; ocular hypertension
disease cluster belonging to disease group vision (Genetic Association Database)
Genes: LMX1B

## chronic ulcerative colitis; colitis, ulcerative; crohn disease; crohn's disease; disease susceptibility; substance-related disorders
disease cluster belonging to disease group immune (Genetic Association Database)
Genes: IL10, TNF

## erythropoietin induced hypertension
disease cluster belonging to disease group other (Genetic Association Database)
Genes: AGT

## epilepsy; thrombophilia
disease cluster belonging to disease group neurological (Genetic Association Database)
Genes: F2, F5

## neuroblastoma (high-risk)
disease cluster belonging to disease group cancer (Genetic Association Database)
Genes: BARD1

## cholesterol, hdl; heart disease, ischemic; diabetes, type 2; insulin
disease cluster belonging to disease group metabolic (Genetic Association Database)
Genes: PPARA

## brain ischemia; diabetes mellitus; intracranial arteriosclerosis; stroke
disease cluster belonging to disease group cardiovascular (Genetic Association Database)
Genes: PDE4D

## amino acid disorder
disease cluster belonging to disease group unknown (Genetic Association Database)
Genes: HNF1A

## chronic active hepatitis c infection.
disease cluster belonging to disease group infection (Genetic Association Database)
Genes: TNF

## adenocarcinoma; carcinoma, non-small-cell lung; carcinoma, squamous cell; lung neoplasms
disease cluster belonging to disease group cancer (Genetic Association Database)
Genes: EGFR, KRAS, TP53

## body weight; hypertension; obesity
disease cluster belonging to disease group metabolic (Genetic Association Database)
Genes: ACE, AGT, AGTR1

## performance on the wisconsin card sorting test
disease cluster belonging to disease group psych (Genetic Association Database)
Genes: COMT

## cardiomyopathy, dilated; cardiomyopathy, hypertrophic; muscular dystrophies
disease cluster belonging to disease group cardiovascular (Genetic Association Database)
Genes: FKTN

## fragile x syndrome; ovarian failure, premature
disease cluster belonging to disease group reproduction (Genetic Association Database)
Genes: FMR1

## fibrosing lung disease
disease cluster belonging to disease group other (Genetic Association Database)
Genes: SFTPC

## opioid-related disorders; pain
disease cluster belonging to disease group chemdependency (Genetic Association Database)
Genes: CYP2D6

## adenocarcinoma; carcinoma, squamous cell; lung neoplasms; mouth neoplasms; neoplasm of lung ; squamous cell carcinoma; stomach neoplasms
disease cluster belonging to disease group cancer (Genetic Association Database)
Genes: GSTM1, GSTP1, GSTT1

## dna damage; kidney failure, chronic
disease cluster belonging to disease group renal (Genetic Association Database)
Genes: MT-ND2

## alpha-thalassemia
Alpha thalassemia is a thalassemia involving the genes HBA1and HBA2 hemoglobin genes. (Human Disease Ontology, DOID_1099)
Genes: HBA1

## birth defects
disease cluster belonging to disease group developmental (Genetic Association Database)
Genes: TGFA

## acute-phase reaction; diabetes mellitus type ii; diabetes mellitus, type 2
disease cluster belonging to disease group unknown (Genetic Association Database)
Genes: IL6

